Organism: Mus musculus
Source: miEAA, miRWalk GO mature

microRNAs (5):
- mmu-let-7b-5p
- mmu-miR-124-3p
- mmu-miR-181a-5p
- mmu-miR-324-3p
- mmu-miR-216a-5p

microRNA set: GO0071204 histone pre mrna 3 end processing complex
